regulation of monoatomic cation transmembrane transport
Rattus norvegicus, Gene Ontology annotations

Any process that modulates the frequency, rate or extent of cation transmembrane transport.

Identifier: GO:1904062
Parent terms: is a regulation of monoatomic ion transmembrane transport
Regulates: regulates monoatomic cation transmembrane transport
Child terms with annotated genes: regulation of proton transport (7); regulation of iron ion transmembrane transport (8); regulation of zinc ion transmembrane transport (2); regulation of potassium ion transmembrane transport (72); regulation of sodium ion transmembrane transport (39); regulation of copper ion transmembrane transport (1); regulation of calcium ion transmembrane transport (164); negative regulation of cation transmembrane transport (79); positive regulation of cation transmembrane transport (122)
Aspect: biological process
Evidence codes: IDA direct assay; IEA electronic annotation; ISO sequence orthology; ISS sequence or structural similarity; NAS non-traceable author statement

Genes annotated directly (10):
- Grin1 (glutamate ionotropic receptor NMDA type subunit 1): involved in, IDA PMID:19793963; NAS PMID:19793963; IDA PMID:22246434; ISS
- Grin2a (glutamate ionotropic receptor NMDA type subunit 2A): involved in, IDA PMID:22246434; ISS
- Grin2b (glutamate ionotropic receptor NMDA type subunit 2B): involved in, NAS PMID:19793963; ISS
- Grin2c (glutamate ionotropic receptor NMDA type subunit 2C): involved in, IDA PMID:19793963
- Grin2d (glutamate ionotropic receptor NMDA type subunit 2D): involved in, IDA PMID:19793963
- Kiss1 (KiSS-1 metastasis-suppressor): involved in, ISO
- Kiss1r (KISS1 receptor): involved in, ISO
- Stk39 (serine threonine kinase 39): involved in, IEA; ISO
- Wnk1 (WNK lysine deficient protein kinase 1): acts upstream of, ISO
- Wnk3 (WNK lysine deficient protein kinase 3): acts upstream of, ISO | involved in, IEA

Genes annotated directly: involved in, IEA (4):
- Ank2 (ankyrin 2)
- Ank3 (ankyrin 3)
- Cacna1d (calcium voltage-gated channel subunit alpha1 D)
- Nedd4l (NEDD4 like E3 ubiquitin protein ligase)

Complexes and other annotated entities (5):
- NMDA receptor complex, GluN1-GluN2A: involved in, IDA PMID:22246434
- NMDA receptor complex, GluN1-GluN2A-GluN2B: involved in, ISS
- NMDA receptor complex, GluN1-GluN2B: involved in, NAS PMID:19793963
- NMDA receptor complex, GluN1-GluN2C: involved in, IDA PMID:19793963
- NMDA receptor complex, GluN1-GluN2D: involved in, IDA PMID:19793963

Further genes annotated to more specific terms (266):
Abcc9, Abl1, Adcyap1r1, Adrb1, Adrb2, Afg3l2, Ager, Agrn, Agtr1a, Ahr, Akap5, Akap6, Akap7, Akt1, Amigo1, Ano6, Aplnr, Arf1, Asph, Atg5, Atp1a2, Atp1b1, Atp1b2, Atp1b3, Atp4a,
Atp7a, Atpsckmt, Bak1, Bax, Bcl2, Bdkrb1, Bin1, Bmp4, Bpifa1, Cacna1c, Cacna2d1, Cacnb1, Cacnb2, Cacnb3, Cacng1, Cacng6, Calca, Calm1, Calm2, Calm3, Calml3, Camk2d, Capn3, Casq1, Casq2,
Cav1, Cav3, Cbarp, Cd19, Cd4, Cd63, Cemip, Chd7, Chp1, Chrna4, Clic2, Commd1, Coro1a, Cx3cl1, Cxcl10, Cxcl11, Cxcl9, Cxcr3, Cyba, Dbi, Dhrs7c, Diaph1, Dlg1, Dmd, Dmxl2,
Dpp10, Dpp6, Drd1, Drd3, Edn3, Ednra, Epo, F2, F2r, F2rl3, Fbxo11, Fcrl5, Ffar1, Fgf12, Fgf13, Fgf14, Fhl1, Fkbp1a, Fkbp1b, Flna, Fmr1, Fxyd1, Fxyd2, Fxyd3, Fxyd4,
Fxyd5, Fxyd6, Fxyd7, Fyn, G6pd, Gimap5, Gjc2, Gnb2, Gper1, Gpr39, Grm6, Gstm2, Gstm7, Gsto1, Hamp, Heph, Hrc, Ifng, Il13, Il4, Iscu, Itgb3, Kcnab1, Kcnab2, Kcnab3,
Kcnc1, Kcnc2, Kcne1, Kcne2, Kcne3, Kcne5, Kcng1, Kcng3, Kcng4, Kcnh2, Kcnip1, Kcnip2, Kcnip3, Kcnip4, Kcnj2, Kcnk16, Kcnmb1, Kcnn2, Kcnn4, Kcnq1, Kcns1, Kcns2, Kel, Lcn2, Lhcgr,
Lime1, Lyn, Mcub, Mettl21c, Mir1, Mir103a1, Mir103a2, Mir133a1, Mir192, Mir1a-1, Mir200c, Mir208a, Mir208b, Mir21, Mir210, Mir212, Mir24-1, Mir24-2, Mir26a1, Mir29b-3, Mir29b1, Mir29b2, Mir30d, Mir448, Mir499a,
Mmp9, Ms4a1, Ms4a2, Nedd4, Ngf, Nol3, Nos1, Nos1ap, Nppa, Npsr1, Ntsr1, Oga, Oprk1, Osr1, P2rx1, P2rx4, P2rx5, P2rx7, P2ry6, Pcsk9, Pde4b, Pde4d, Pdpk1, Phb2, Pik3c2a,
Pik3cg, Pla2g1b, Plcg1, Pln, Plp1, Pml, Prkce, Prkd1, Prnp, Prss8, Psen2, Ptgdr2, Ptger3, Ptk2b, Ptpn22, Ptpn3, Ptpn6, Rangrf, Rapgef3, Rem1, Rgs4, Rgs7, Rgs9, Ryr2, Scn1b,
Scn5a, Selenon, Sestd1, Slc25a23, Slc30a1, Slc31a2, Slc36a2, Slc8a1, Slc9a6, Slmap, Sln, Snca, Snta1, Spg7, Sri, Stim1, Stimate, Sumo1, Tgfb1, Tgfb2, Thy1, Tmbim6, Tmc1, Tmc2, Tmem38a,
Tmem38b, Tor2a, Trdn, Trpc1, Trpc3, Tspan13, Ubash3b, Ubqln1, Ubr3, Ucp2, Vdac1, Wnk4, Wwp2, Xcl1, Ywhae, Zfas1
